Gene set: Serous Retinal Detachment
Species: Homo sapiens
Database: Harmonizome dataset DisGeNET Gene-Disease Associations
Link: https://www.disgenet.org/browser/0/1/0/C0154822
Set type: disease
Association: gene-disease associations curated from genetic association studies
Measurement: genetic association by data aggregation from genome-wide association and other genetic association studies

Genes (11):
MFRP CHI3L1 ALB VEGFA FRG1 COL9A1 ARMS2 RPE IGFBP7 IL6 PLXNA2
